abnormality of complement system
Homo sapiens, Harmonizome dataset HPO Gene-Disease Associations

An abnormality of the complement system. (Human Phenotype Ontology, HP_0005339)

Link: http://compbio.charite.de/hpoweb/showterm?id=HP:0005339
Set type: phenotype
Association: gene-phenotype associations by mapping disease genes to disease phenotypes
Measurement: association by data aggregation

Genes (20):
- C1QA (complement C1q A chain)
- C1QB (complement C1q B chain)
- C1QC (complement C1q C chain)
- C1R (complement C1r)
- C1S (complement C1s)
- C3 (complement C3)
- C4A (complement C4A (Chido/Rodgers blood group))
- C5 (complement C5)
- C6 (complement C6)
- C7 (complement C7)
- C8A (complement C8 alpha chain)
- C8B (complement C8 beta chain)
- C9 (complement C9)
- CFD (complement factor D)
- CFH (complement factor H)
- CFI (complement factor I)
- CFP (complement factor properdin)
- DNASE1L3 (deoxyribonuclease 1L3)
- LMNA (lamin A/C)
- LMNB2 (lamin B2)
